Phenotype: inner ear development
Species: Danio rerio
Database: ZFIN single-gene phenotypes, by affected structure or process
Description: The process whose specific outcome is the progression of the inner ear over time, from its formation to the mature structure.
Identifier: GO:0048839
Parent terms: is a animal gross anatomical part developmental process; part of ear development
Child terms with annotated genes: inner ear morphogenesis (63); otolith development (29); inner ear receptor cell differentiation (5); semicircular canal development (33); otic vesicle development (18)
Aspect: biological process

Genes whose perturbation gives this phenotype (9):
- dhx38 (DEAH-box helicase 38): (disrupted) dhx38<hzu20/hzu20> ZDB-PUB-250126-14
- fsb: (paedomorphic growth) fsb<jj291/jj291> (AB) ZDB-PUB-070629-12
- gpa: (paedomorphic growth) gpa<jj433/jj433> (AB) ZDB-PUB-070629-12
- jag1b (jagged canonical Notch ligand 1b): (paedomorphic growth) jag1b<jj59/jj59> (AB) ZDB-PUB-070629-12
- lmx1bb (LIM homeobox transcription factor 1, beta b): (paedomorphic growth) lmx1bb<jj410/jj410> (AB) ZDB-PUB-070629-12
- med14 (mediator complex subunit 14): (decreased process quality) WT + MO1-med14 ZDB-PUB-150317-4; (decreased process quality) med14<s231/s231> ZDB-PUB-150317-4
- mko: (paedomorphic growth) mko<jj108/jj108> (AB) ZDB-PUB-070629-12
- pno: (paedomorphic growth) pno<jj386/jj386> (AB) ZDB-PUB-070629-12
- smo (smoothened, frizzled class receptor): (paedomorphic growth) smo<jj392/jj392> (AB) ZDB-PUB-070629-12

Further genes annotated to more specific terms (87):
- psmb1 (proteasome 20S subunit beta 1)
- stw
- hoxb1b (homeobox B1b)
- pcsk7 (proprotein convertase subtilisin/kexin type 7)
- tmie (transmembrane inner ear)
- mysm1 (Myb-like, SWIRM and MPN domains 1)
- arf1 (ARF GTPase 1)
- ahi1 (Abelson helper integration site 1)
- slc12a2 (solute carrier family 12 member 2)
- atp1b2b (ATPase Na+/K+ transporting subunit beta 2b)
- rerea (arginine-glutamic acid dipeptide (RE) repeats a)
- pink1 (PTEN induced kinase 1)
- sparc (secreted protein, acidic, cysteine-rich (osteonectin))
- cul4a (cullin 4A)
- usp7 (ubiquitin specific peptidase 7 (herpes virus-associated))
- coch (coagulation factor C homolog, cochlin (Limulus polyphemus))
- otx1 (orthodenticle homeobox 1)
- thrb (thyroid hormone receptor beta)
- gly
- ildr1b (immunoglobulin like domain containing receptor 1b)
- clic5b (CLIC family member 5b)
- wls (Wnt ligand secretion mediator)
- mib1 (MIB E3 ubiquitin protein ligase 1)
- bbs2 (Bardet-Biedl syndrome 2)
- pcdh15a (protocadherin-related 15a)
- gsc (goosecoid)
- fgf3 (fibroblast growth factor 3)
- psmc3 (proteasome 26S subunit, ATPase 3)
- dcdc2b (doublecortin domain containing 2B)
- lepr (leptin receptor)
- lypd6b (LY6/PLAUR domain containing 6B)
- grhl2b (grainyhead like transcription factor 2b)
- mir15a-1 (microRNA 15a-1)
- hhip (hedgehog interacting protein)
- adgrg6 (adhesion G protein-coupled receptor G6)
- ptena (phosphatase and tensin homolog A)
- irx1a (iroquois homeobox 1a)
- hmx3a (H6 family homeobox 3a)
- ptch1 (patched 1)
- dzip1l (DAZ interacting zinc finger protein 1 like)
- sbno2a (strawberry notch homolog 2a)
- nbl1 (NBL1, DAN family BMP antagonist)
- atp6v1b2a (ATPase H+ transporting V1 subunit B2a)
- bbs9 (Bardet-Biedl syndrome 9)
- mafba (MAF bZIP transcription factor Ba)
- kif15 (kinesin family member 15)
- s1pr2 (sphingosine-1-phosphate receptor 2)
- cyp26c1 (cytochrome P450 family 26 subfamily C member 1)
- pdzd7a (PDZ domain containing 7a)
- foxi1 (forkhead box i1)
- ext2 (exostosin glycosyltransferase 2)
- pks1 (polyketide synthase 1)
- uchl5 (ubiquitin carboxyl-terminal hydrolase L5)
- gnptab (N-acetylglucosamine-1-phosphate transferase subunits alpha and beta)
- tectb (tectorin beta)
- rbm24a (RNA binding motif protein 24a)
- mir194a (microRNA 194a)
- pi4kb (phosphatidylinositol 4-kinase, catalytic, beta)
- sox10 (SRY-box transcription factor 10)
- otogl (otogelin-like)
- cldn7b (claudin 7b)
- lepa (leptin a)
- cdh2 (cadherin 2, type 1, N-cadherin (neuronal))
- ncoa3 (nuclear receptor coactivator 3)
- dlx3b (distal-less homeobox 3b)
- eya4 (EYA transcriptional coactivator and phosphatase 4)
- vangl2 (VANGL planar cell polarity protein 2)
- eif3f (eukaryotic translation initiation factor 3, subunit F)
- myo1d (myosin 1D)
- wei
- cc2d1a (coiled-coil and C2 domain containing 1A)
- mir18a (microRNA 18a)
- cep290 (centrosomal protein 290)
- cog4 (component of oligomeric golgi complex 4)
- ant
- usp45 (ubiquitin specific peptidase 45)
- chd7 (chromodomain helicase DNA binding protein 7)
- sbno1 (strawberry notch homolog 1 (Drosophila))
- tbx1 (T-box transcription factor 1)
- myo7aa (myosin VIIAa)
- eftud2 (elongation factor Tu GTP binding domain containing 2)
- tekt1 (tektin 1)
- cdh11 (cadherin 11, type 2, OB-cadherin (osteoblast))
- pax8 (paired box 8)
- eya1 (EYA transcriptional coactivator and phosphatase 1)
- crbn (cereblon)
- fgf8a (fibroblast growth factor 8a)
